Organism: Mus musculus
Source: Gene Ontology annotations
Aspect: biological process
Evidence codes: IMP mutant phenotype

Genes annotated directly (2):
- Hspa2 (heat shock protein family A (Hsp70) member 2): acts upstream of or within, IMP (occurs in spermatocyte) PMID:9409676
- Plk1 (polo like kinase 1): acts upstream of or within, IMP PMID:22854038

GO term: synaptonemal complex disassembly
The controlled breakdown of a synaptonemal complex.
Identifier: GO:0070194
Parent terms: is a cellular component disassembly; is a synaptonemal complex organization
